# decreased transcription from MCB promoter

Organism: Schizosaccharomyces pombe
Source: PomBase single-locus phenotype annotations

A cellular process phenotype observed in the vegetative growth phase of the life cycle in which transcription from a promoter that contains one or more MluI cell cycle box factor elements (MCBs) occurs to a lower extent than normal.

Genes whose perturbation gives this phenotype (27):
- arp5 (Ino80 complex actin-like protein Arp5): arp5delta (deletion, reporter gene assay) PMID:30134042
- arp8 (Ino80 complex subunit Arp8): arp8delta (deletion, reporter gene assay) PMID:30134042
- caa1 (aspartate aminotransferase): caa1delta (deletion, reporter gene assay) PMID:26890608
- cid14 (TRAMP complex poly(A) polymerase subunit Cid14): cid14delta (deletion, reporter gene assay) PMID:26890608
- elp1 (elongator subunit Iki3): elp1delta (deletion, reporter gene assay) PMID:26890608
- elp4 (elongator complex subunit Elp4): elp4delta (deletion, reporter gene assay) PMID:26890608
- elp6 (elongator complex subunit Elp6): elp6delta (deletion, reporter gene assay) PMID:26890608
- eme1 (Holliday junction resolvase subunit Eme1): eme1delta (deletion, reporter gene assay) PMID:26890608
- gcn5 (SAGA complex histone acetyltransferase catalytic subunit Gcn5): gcn5delta (deletion, quantitative PCR) PMID:31260531
- hht2 (histone H3 h3.2): hht2-K9R,K18R (amino_acid_mutation, Not assayed or wild type, quantitative PCR) PMID:31260531
- iec3 (Ino80 complex subunit Iec3): iec3delta (deletion, reporter gene assay) PMID:30134042
- ies2 (Ino80 complex subunit Ies2): ies2delta (deletion, reporter gene assay) PMID:30134042
- ies4 (Ino80 complex subunit Ies4): ies4delta (deletion, reporter gene assay) PMID:30134042; ies4delta (deletion, transcript expression level) PMID:30134042
- ies6 (Ino80 complex subunit Les6): ies6delta (deletion, reporter gene assay) PMID:30134042
- kti12 (elongator complex-associated protein Kti2): kti12delta (deletion, reporter gene assay) PMID:26890608
- mms19 (TFIIH regulator Mms19): mms19delta (deletion, reporter gene assay) PMID:26890608
- mtq2 (eRF1 methyltransferase Mtq2): mtq2delta (deletion, reporter gene assay) PMID:26890608
- nht1 (Ino80 complex HMG box subunit Nht1): nht1delta (deletion, reporter gene assay) PMID:30134042
- pht1 (histone H2A.Z-like protein Pht1): pht1-4KR (amino_acid_mutation, Not assayed or wild type, reporter gene assay) PMID:30134042; pht1-4KR (amino_acid_mutation, Not assayed or wild type, transcript expression level) PMID:30134042
- rep2 (transcriptional activator MBF subunit Rep2): rep2delta (deletion, reporter gene assay) PMID:26890608; rep2delta (deletion, quantitative PCR) PMID:31260531
- rpl1101 (60S ribosomal protein uL5): rpl1101delta (deletion, reporter gene assay) PMID:26890608
- rpl2702 (60S ribosomal protein eL27): rpl2702delta (deletion, reporter gene assay) PMID:26890608
- rpl3703 (60S ribosomal protein eL37): rpl3703delta (deletion, reporter gene assay) PMID:26890608
- rps2801 (40S ribosomal protein eS28): rps2801delta (deletion, reporter gene assay) PMID:26890608
- ser2 (phosphoserine phosphatase Ser2): ser2delta (deletion, reporter gene assay) PMID:26890608
- trm112 (methyltransferase complex regulatory subunit Trm112): trm112delta (deletion, reporter gene assay) PMID:26890608
- ubc14 (ubiquitin conjugating enzyme Ubc14): ubc14delta (deletion, reporter gene assay) PMID:26890608

Identifier: FYPO:0005318
Synonyms: decreased transcription from MCB promoter during vegetative growth
Parent terms: is a decreased transcription from RNA polymerase II promoter during vegetative growth
